Organism: Homo sapiens
Source: miEAA, NPInter precursor

microRNAs (8):
hsa-mir-137, hsa-mir-150, hsa-mir-196a-2, hsa-mir-206, hsa-mir-29c, hsa-mir-32, hsa-mir-320a, hsa-mir-6807

microRNA set: CTA-217C2.1
